positive regulation of voltage-gated calcium channel activity (GO:1901387)
Mus musculus, miEAA, GO Annotations indirect mature

microRNAs (47):
mmu-let-7b-5p, mmu-miR-1195, mmu-miR-136-5p, mmu-miR-139-5p, mmu-miR-140-5p, mmu-miR-146a-5p, mmu-miR-17-5p, mmu-miR-181a-5p, mmu-miR-1843b-5p, mmu-miR-1894-3p, mmu-miR-190a-5p, mmu-miR-205-5p, mmu-miR-26a-5p, mmu-miR-301b-3p, mmu-miR-3082-5p, mmu-miR-3089-5p, mmu-miR-30e-5p, mmu-miR-3108-5p, mmu-miR-324-3p, mmu-miR-329-3p, mmu-miR-340-5p, mmu-miR-34b-5p, mmu-miR-362-3p, mmu-miR-382-5p, mmu-miR-466d-5p,
mmu-miR-466f-3p, mmu-miR-466i-3p, mmu-miR-466i-5p, mmu-miR-466k, mmu-miR-466l-5p, mmu-miR-466q, mmu-miR-467f, mmu-miR-499-5p, mmu-miR-5135, mmu-miR-539-5p, mmu-miR-541-5p, mmu-miR-665-3p, mmu-miR-669c-3p, mmu-miR-7018-3p, mmu-miR-7023-3p, mmu-miR-7068-3p, mmu-miR-712-5p, mmu-miR-759, mmu-miR-764-3p, mmu-miR-7b-5p, mmu-miR-804, mmu-miR-9-5p
